# axonemal dynein complex

Organism: Danio rerio
Source: Gene Ontology annotations
Aspect: cellular component
Evidence codes: IBA biological aspect of ancestor; IEA electronic annotation; ISS sequence or structural similarity

A dynein complex found in eukaryotic cilia and flagella; the motor domain heads interact with adjacent microtubules to generate a sliding force which is converted to a bending motion.

Genes annotated directly (1):
- dnai4 (dynein axonemal intermediate chain 4): part of, ISS; IBA

Genes annotated directly: part of, IEA (6):
- drc1 (dynein regulatory complex subunit 1 homolog (Chlamydomonas))
- dnah2 (dynein, axonemal, heavy chain 2)
- dnah12 (dynein, axonemal, heavy chain 12)
- drc2 (dynein regulatory complex subunit 2)
- dnah7 (dynein, axonemal, heavy chain 7)
- dnah3 (dynein axonemal heavy chain 3)

Further genes annotated to more specific terms (1):
dnai2b

Identifier: GO:0005858
Parent terms: is a dynein complex; part of axoneme
Child terms with annotated genes: outer dynein arm (1)
